Organism: Homo sapiens
Source: Harmonizome dataset Pathway Commons Protein-Protein Interactions
Set type: interacting protein
Association: protein-protein associations from low-throughput or high-throughput protein-protein interaction data
Measurement: association by data aggregation

Genes (11):
- HDAC8 (histone deacetylase 8)
- SPAST (spastin)
- FHIP1B (FHF complex subunit HOOK interacting protein 1B)
- PLEKHF2 (pleckstrin homology and FYVE domain containing 2)
- BCL2L1 (BCL2 like 1)
- RTN4 (reticulon 4)
- RTN2 (reticulon 2)
- FGFR1 (fibroblast growth factor receptor 1)
- BACE1 (beta-secretase 1)
- UGCG (UDP-glucose ceramide glucosyltransferase)
- RTN3 (reticulon 3)

Set: RTN1
reticulon 1. This gene belongs to the family of reticulon encoding genes. Reticulons are associated with the endoplasmic reticulum, and are involved in neuroendocrine secretion or in membrane trafficking in neuroendocrine cells. This gene is considered to be a specific marker for neurological diseases and cancer, and is a potential molecular target for therapy. Alternative splicing results in multiple transcript variants. [provided by RefSeq, Jul 2011] (NCBI Entrez Gene Database, 6252)
Link: http://www.ncbi.nlm.nih.gov/gene/6252
